Organism: Mus musculus
Source: miEAA, GO Annotations indirect mature

microRNAs (5):
mmu-miR-15a-5p, mmu-miR-181a-5p, mmu-miR-301b-3p, mmu-miR-34b-5p, mmu-miR-758-3p

microRNA set: 1-phosphatidylinositol 4-kinase activity (GO:0004430)
